regulation of secretion
Bos taurus, Gene Ontology annotations

Any process that modulates the frequency, rate or extent of the controlled release of a substance from a cell or a tissue.

Identifier: GO:0051046
Parent terms: is a regulation of transport
Regulates: regulates secretion
Child terms with annotated genes: regulation of peptide secretion (76); regulation of icosanoid secretion (5); regulation of excretion (2); regulation of saliva secretion (7); positive regulation of secretion (118); negative regulation of secretion (69); regulation of gastric acid secretion (4); regulation of mucus secretion (2); regulation of pancreatic juice secretion (4); regulation of bile acid secretion (3); regulation of lactation (14); regulation of secretion by cell (226)
Aspect: biological process
Evidence codes: IBA biological aspect of ancestor; IEA electronic annotation

Genes annotated directly (4):
- PRL (prolactin): involved in, IEA
- MYO6 (myosin VI): involved in, IEA
- PTPRN (protein tyrosine phosphatase receptor type N): involved in, IBA
- TNF (tumor necrosis factor): involved in, IEA

Further genes annotated to more specific terms (257):
A0A3Q1M3R3, A0A3Q1MJG2, A0A3Q1NCE9, A0AAA9SBU1, A0AAA9SGM6, A0AAA9TJD5, A0AAF6YHR7, ABCA12, ABCB11, ABCC8, ABCG1, ACSL3, ACTN1, ADCY5, ADCY8, ADCYAP1, ADRA2A, ALOX12B, ALOX5, ANG, ANKRD1, ANXA1, AP1G1, APOE, AQP1,
ARF6, ATP13A2, ATP9A, AVPR1B, BAIAP3, BGLAP, BLK, BRSK2, C1QTNF3, CACNA2D1, CACNG4, CADPS2, CARTPT, CBARP, CCL5, CD177, CD200, CD74, CD84, CDK16, CELA2, CHD7, CHGA, CLDN2, CLOCK,
CRH, CRHR1, CRY1, CRY2, CSH2, CSN1S1, CSN2, CYP19A1, DNAJC1, DNM1, DNM1L, DPH3, DRD2, DRD3, DRD4, DTNBP1, DVL1, EDN1, EFNA5, ERP29, F2R, F2RL1, FBXO45, FGF10, FGG,
FKBP1B, FOXO1, FRMD4A, G3MYK6, G6PC2, GALR1, GCG, GCK, GDF9, GH1, GHRH, GHRL, GIP, GIPC1, GIPC2, GJA1, GNAO1, GNAQ, GOLPH3L, GPER1, GPLD1, GPR151, GRP, HCRT, HMGCR,
HNF4A, HTR1A, HTR1B, HYAL3, IER3IP1, IFNG, IGF1, IL1B, IL6, INHA, INHBA, INHBB, INS, IRS1, IRS2, ITGAM, KCNB1, KCNK9, KCNQ1, KRT20, LAMP1, LEP, LGI3, LOC786363, LRRK2,
MC5R, MCTP2, MCU, MLXIPL, MTERF4, MTNR1B, MYO18A, NCKAP1L, NEUROD1, NEUROG1, NKX3-1, NLGN2, NMB, NNAT, NOTCH1, NPVF, NR1D1, NR1H3, NR1H4, OAS2, OPRK1, OPRM1, OR51E2, P2RX7, P2RY2,
PDPK1, PDX1, PICK1, PIM3, PLA2G3, PLA2R1, PNKD, POFUT3, POFUT4, PPID, PPP3CA, PPP3CB, PREPL, PRKCB, PRKN, PRP1, PRP2, PRP3, PRP4, PTGER3, PTPN23, RAB21, RAB26, RAB27B, RAB3A,
RAC1, RAP1A, RAP1B, RAPGEF4, RFX6, RHBDF1, RHBDF2, RIMS1, RPH3A, RPH3AL, RSAD2, RUFY4, SCAMP5, SCG5, SCIN, SCT, SDC1, SDC4, SDCBP, SELENOT, SEPTIN1, SEPTIN4, SEPTIN5, SERGEF, SIRT4,
SIRT6, SLC25A22, SLC38A2, SLC4A8, SLC9B2, SNAPIN, SNCA, SNF8, SPHK2, SPP1, SPX, SRRM3, SSTR5, STAM, STX1A, STXBP1, STXBP2, STXBP3, STXBP5L, SV2B, SV2C, SYK, SYN1, SYP, SYT1,
SYT10, SYT11, SYT12, SYT15B, SYT17, SYT3, SYT4, SYT7, SYT8, TFF2, TFR2, TGFB1, TGFB2, TIFAB, TMED10, TNFRSF11A, TNFRSF1A, TNFSF11, TPCN2, TRPM5, TSPOAP1, UCN3, UNC13D, UQCC2, VAMP3,
VAMP8, VPS4A, VPS4B, WNK3, XBP1, ZC3H11A, ZP3
